Organism: Homo sapiens
Source: Probes & Drugs

Targets (10):
- ATP1A3 (ATPase Na+/K+ transporting subunit alpha 3): biochemical pActivity 7.2
- ATP1A4 (ATPase Na+/K+ transporting subunit alpha 4): biochemical pActivity 7.2
- FXYD2 (FXYD domain containing ion transport regulator 2): biochemical pActivity 7.2
- ATP1A2 (ATPase Na+/K+ transporting subunit alpha 2): biochemical pActivity 7.2
- ATP1B3 (ATPase Na+/K+ transporting subunit beta 3): biochemical pActivity 7.2
- ATP1B1 (ATPase Na+/K+ transporting subunit beta 1): biochemical pActivity 7.2
- ATP12A (ATPase H+/K+ transporting non-gastric alpha2 subunit): biochemical pActivity 7.1
- PAX8 (paired box 8): cellular pActivity 5.86
- ATP1A1 (ATPase Na+/K+ transporting subunit alpha 1): biochemical pActivity 7.2
- ATP1B2 (ATPase Na+/K+ transporting subunit beta 2): biochemical pActivity 7.2

Compound: DIGITOXIGENIN
